Narcolepsy
Homo sapiens, Comparative Toxicogenomics Database

Identifier: MESH:D009290

Marker or mechanism genes (12):
- PENK (proenkephalin): PMID 17521418
- HCRTR2 (hypocretin receptor 2): PMID 17521418
- CHKB (choline kinase beta): PMID 18820697
- P2RY11 (purinergic receptor P2Y11): PMID 21170044
- CPT1B (carnitine palmitoyltransferase 1B): PMID 18820697
- TRH (thyrotropin releasing hormone): PMID 2845442
- HLA-DRB1 (major histocompatibility complex, class II, DR beta 1): PMID 20711174
- SOCS2 (suppressor of cytokine signaling 2): PMID 17521418
- TAC1 (tachykinin precursor 1): PMID 17521418
- HLA-DQB1 (major histocompatibility complex, class II, DQ beta 1): PMID 20711174
- TRA (T cell receptor alpha locus): PMID 19412176
- MOG (myelin oligodendrocyte glycoprotein): OMIM 614250
